Disease: intestinal atresia
Species: Danio rerio
Database: Alliance of Genome Resources disease annotations
Description: Congenital obliteration of the lumen of the intestine, with the ILEUM involved in 50% of the cases and the JEJUNUM and DUODENUM following in frequency. It is the most frequent cause of INTESTINAL OBSTRUCTION in NEWBORNS. (From Stedman, 25th ed)
Identifier: DOID:10486
Synonyms: apple peel intestinal atresia; apple peel small bowel syndrome; Apple Peel Syndrome; Apple Peel Syndromes; Congenital Intestinal Atresia; Congenital Intestinal Atresias
Parent terms: is a intestinal disease; is a Digestive System Abnormalities
Child terms with annotated genes: Stromme syndrome (2); multiple intestinal atresia (1)
Evidence codes: IEA electronic annotation

Associated genes (13):
- acta1a (actin alpha 1, skeletal muscle a): implicated via orthology, IEA based on ACT1 (Sce)
- acta1b (actin alpha 1, skeletal muscle b): implicated via orthology, IEA based on ACT1 (Sce)
- acta2 (actin alpha 2, smooth muscle): implicated via orthology, IEA based on ACT1 (Sce)
- actb1 (actin, beta 1): implicated via orthology, IEA based on ACT1 (Sce)
- actb2 (actin, beta 2): implicated via orthology, IEA based on ACT1 (Sce)
- actc1b (actin alpha cardiac muscle 1b): implicated via orthology, IEA based on ACT1 (Sce)
- actc2 (actin, alpha, cardiac muscle 2): implicated via orthology, IEA based on ACT1 (Sce)
- acte1 (actin, epsilon 1): implicated via orthology, IEA based on ACT1 (Sce)
- fgf10a (fibroblast growth factor 10a): implicated via orthology, IEA based on Fgf10 (Mmu)
- fgf10b (fibroblast growth factor 10b): implicated via orthology, IEA based on Fgf10 (Mmu)
- fgfr2 (fibroblast growth factor receptor 2): implicated via orthology, IEA based on Fgfr2 (Mmu)
- pi4kaa (phosphatidylinositol 4-kinase, catalytic, alpha a): implicated via orthology, IEA based on PI4KA (Hsa)
- pi4kab (phosphatidylinositol 4-kinase, catalytic, alpha b): implicated via orthology, IEA based on PI4KA (Hsa)

Further genes annotated to more specific terms (3):
cenpf si:dkeyp-115e12.6 ttc7a
